GO0010508 positive regulation of autophagy
Homo sapiens, miEAA, miRWalk GO mature

microRNAs (39):
- hsa-miR-1226-3p
- hsa-miR-652-3p
- hsa-miR-335-5p
- hsa-miR-139-3p
- hsa-miR-155-5p
- hsa-miR-34a-5p
- hsa-miR-128-3p
- hsa-miR-615-3p
- hsa-miR-192-5p
- hsa-miR-148b-3p
- hsa-miR-331-3p
- hsa-miR-136-5p
- hsa-miR-103a-3p
- hsa-miR-30e-5p
- hsa-miR-98-5p
- hsa-let-7b-5p
- hsa-miR-182-5p
- hsa-miR-205-5p
- hsa-miR-93-5p
- hsa-mir-877
- hsa-miR-7-5p
- hsa-miR-215-5p
- hsa-miR-124-3p
- hsa-miR-30c-5p
- hsa-miR-26a-5p
- hsa-miR-29b-3p
- hsa-miR-320a-3p
- hsa-miR-186-5p
- hsa-miR-375-3p
- hsa-miR-423-5p
- hsa-miR-24-3p
- hsa-miR-26b-5p
- hsa-miR-125b-5p
- hsa-miR-16-5p
- hsa-miR-30a-5p
- hsa-miR-129-5p
- hsa-miR-32-5p
- hsa-miR-19b-3p
- hsa-miR-130b-3p
